GO term: L-cysteine transmembrane transporter activity
Species: Danio rerio
Database: Gene Ontology annotations
Description: Enables the transfer of L-cysteine from one side of a membrane to the other.
Identifier: GO:0033229
Parent terms: is a sulfur amino acid transmembrane transporter activity; is a neutral L-amino acid transmembrane transporter activity; is a L-amino acid transmembrane transporter activity
Aspect: molecular function
Evidence codes: IBA biological aspect of ancestor

Genes annotated directly (1):
- mfsd12a (major facilitator superfamily domain containing 12a): enables, IBA
